HCC1395
Homo sapiens, Harmonizome dataset Klijn et al., Nat. Biotechnol., 2015 Cell Line Gene Expression Profiles

Set type: cell line
Association: gene-cell line associations by differential expression of gene across cell lines
Measurement: gene expression by RNA-seq

High expression (1098):
PCOLCE-AS1, DCAF4, RWDD1, STYXL1, C1R, SLC38A6, ADH5, VIPAS39, SIRAL1, OSTC, SEC11A, COPS8, TM2D3, TRMT10A, SAMTOR, NCK1, PCOLCE, MRPS22, SNHG19, TOGARAM2, SMIM7, TPST1, TMEM42, COQ6, PIGY,
AKR1B1, PARP3, TBCK, ASMTL, NDUFA13, ASF1A, TMEM120A, LARP7, GPALPP1, COPB2, PPP3CA-DT, ATP5MF, TXNL1, ELAC1, C1S, SMARCD3, BBS12, SEM1, NIPSNAP3A, ATP5MF-PTCD1, EIF4E2, ZMAT2, LOC100129781, BMS1, PPIG,
FMC1, BET1, NDUFB7, PCDHB14, MIR4709, PODNL1, SELENOF, SNAI1, SEC24B-AS1, SETMAR, MICOS10, UQCRC2, MECR, LOC100506314, LOC100506499, RN7SL1, RNF7, TMEM35B, GSEC, DLD, VTI1B, CNPY4, TMEM60, PPP3CA, HCFC1R1,
NUB1, NENF, HPRT1, CKS2, LOC100507316, DNAJC4, POLR2B, NPC2, BDH2, NTPCR, PSME2, SP100, AMZ2, SNORA14B, TPT1, SRI, ARID4A, FBXO32, UBE2E3, PSME1, PALS1, EVI5, CUL2, RBM23, DCAF5,
LPCAT3, CRTAP, FBXO24, FECH, ESD, SLC9B1, GET3, PCDHB9, ATP10D, COPS4, TECR, UQCRQ, ARMC10, GOPC, NMNAT1, ASMTL-AS1, SPARCL1, RBM4B, GLA, FBXO2, TFPI, GSTZ1, CDC42, LARP6, DNAJC8,
WDR83OS, AOPEP, SEC24B, CNIH1, UFM1, SUSD5, DNAJB14, SMIM30, PNRC1, BRK1, MED4, MGST1, KMT2E-AS1, LOC100506713, TRAPPC3, PPP4R3B, ZNHIT1, CEP20, BBS7, ZSCAN31, BPHL, COL16A1, EIF4E, CLVS1, UBE3C,
ZNF280D, UBE2D3, WDR83, EMC3, ST7-AS1, FKBP7, DBR1, TMEM165, PSMD1, RSBN1L, LAGE3, PMPCB, NUDT2, SUCLA2, CYTOR, ZHX1, GCLM, C1QTNF12, HAT1, FKBP8, PSMA3, TES, MLH1, CLDND2, NTAQ1,
RAD51B, CAPZA2, EEF1AKMT1, BRMS1L, CD99, SNUPN, ARMC8, HARS2, PRKACA, TCEAL1, TCEAL4, ZNF22, P2RX6, TSPYL1, POR, C1GALT1C1, NUFIP1, KRIT1, CTBS, RBM48, N4BP2L2, PDE5A, ELMO2, AKR1C3, BANF1,
HEXA, GBP1, TRIM52-AS1, DHRSX, EFNB3, BUD31, SLC12A5, TSC22D1, CHPF2, POMZP3, ETFDH, MOSPD3, MDFIC, NID2, SOCS5, ACTR3B, UQCRH, LOC389831, NBDY, MIR671, LOH12CR2, ALG14, TXN2, DYNC2I1, LAMP2,
ENDOV, EPS8, ANXA5, STX10, ACTA2, NSA2, MTRF1, ARHGAP24, UBA52, ING4, IFI30, MVB12A, ZHX1-C8orf76, NUBP1, IFNGR1, C8orf76, COA5, MDH2, LAMTOR4, FAM32A, SMIM12, CDK5, PCDHB10, KBTBD6, CETN2,
PAPSS1, ZNF410, SEC31A, DLGAP5, ERH, PPP2R5D, ZNF32, RPL10, CYB5R4, ZNF564, EPHX1, CISD2, DNAJB1, DHX36, ZNF33B, POMT2, REP15, COA3, KRABD3, CHMP3, MITD1, ARL2, SERINC1, DNAJB5, RINT1,
ZNF487, RPS14, TAF1A, UNC50, ANO10, IL17RC, ZNF436, KMT2E, ZNF599, ABHD14B, SLC25A12, RPSA, IMMT, ARL16, COX6B1, ZNF425, PPIL4, ACTR10, RHBDD2, LOC100288181, ZNF271P, ISCA2, RNF103-CHMP3, ME1, NRSN2-AS1,
C4B_2, DEXI, BFAR, MAX, LYRM1, RPL34, IP6K2, KIRREL2, OSGEP, PAXIP1-AS2, GTPBP6, NINJ1, TTC9C, IFI6, NAMPT, NDUFA1, C1RL, MIR639, LRR1, PRDX4, ZNF436-AS1, AZIN2, PSMC2, NOL11, NTAN1,
RPP40, HIGD2A, TOP1MT, PSMD10, SLC25A6, C4B, IMPACT, MTFR1L, NSMCE2, ASAP3, INSIG1, GORAB, RPL31, ROM1, COX5B, LAMTOR3, NDUFA10, KTN1-AS1, COG6, STARD3NL, CCNA2, C4A, SLC26A4, CD81, CUL4B,
CLUL1, ARF4, RUFY1, IER3IP1, WARS2, PGLS, RSL1D1, FUT8, HTR7P1, FIS1, HDAC3, P3H3, SRPK2, SMARCAD1, SELENOT, LINC01588, SP110, LY6E, LY6K, FAM114A1, PFDN5, STMP1, COMMD8, TATDN1, CRCP,
HPS3, PRKRA, HIF1A-AS2, KHDRBS3, HBP1, BFSP1, ARL2-SNX15, ZRANB3, LIN37, MRPS33, DNAPTP3, PPA2, WDR7, FBXL2, RN7SL2, ORC5, TKT, RPAP2, ATRAID, CUTA, PHF20L1, FARS2, PSMG2, NEMF, SNW1,
SPOCD1, ITM2B, CCDC122, MTERF1, ZKSCAN5, ARLN, ZMYM5, DCUN1D4, DRG1, EFCAB10, APOC1, SMAD4, IFT43, OAS2, TRIM16L, TMEM53, NMRK1, CCDC127, KTN1, H2AJ, SNX3, PGRMC2, DYM, TMEM256, ANAPC13,
CASTOR1, PIK3C3, AIMP1, EXOSC9, LOC100505716, HAUS1, KLHL27, TRIP12, ST7, IFIT1, AZI2, CAMK2A, UBE2L6, METTL14, LACTB, CBLB, SNX22, PRDX2, SGSH, INTS14, LZIC, ARPC4, B2M, SCPEP1, MBD2,
KBTBD7, CSGALNACT2, PCLAF, CIRSR, FCF1, RNF139, TCTA, COPE, KDM4A-AS1, FERMT2, FKBP2, LINC01011, LRRC75B, COX4I1, LMCD1, ABCB8, RNF181, RTRAF, IFITM3, UQCR10, C19orf53, ATP5F1A, SPG21, SEZ6L2, PPP1R7,
SPACDR, NDUFA6, WBP4, DEPTOR, BBS4, PDAP1, TLE4, DNASE2, ZBED8, LOC283038, STK4-DT, MIR4426, POLI, PRDX5, CCNB2, L3HYPDH, PSMC6, SEL1L3, ZNF22-AS1, CGRRF1, ZSCAN16-AS1, PATL1, SSC5D, OASL, DRC12,
HEBP1, LOC100133091, COA6, MUL1, COX16, EFR3A, RPL17-C18orf32, PHACTR4, TMEM258, SHBG, MIR611, SEPSECS-DT, SYPL1, IFT22, ATL3, PTPRN, CAT, RSRC1, SIN3A, RDH11, SCG2, FAM161B, LOC100507306, SYNJ2BP-COX16, IFIT3,
CDKN3, SIAE, ISOC2, CELF5, MRPS15, NDUFAF5, GPATCH1, TSPYL2, SCAMP1-AS1, IFT38, PHB2, CENPE, TOR1AIP1, AGFG1, ZNF565, CNPY3, AKAP11, PPP2R3A, STAC2, ST7-OT3, PRR4, FBLIM1, ABCF2, CFAP36, FHL3,
UQCC5, MRPL22, SLC25A15, PDS5B, ARPC4-TTLL3, FASTKD1, METTL22, DPM3, TIMM9, VEGFB, SMIM11, NEK9, MANBAL, TET2, ZBED8L, DNAAF19, CNIH4, PCCB, BRI3, C14orf119, MIR4653, ATG7, CTSO, MATN1, TPM4,
C1orf216, RHEB, MPV17L2, CEP70, HLA-DMA, AP1S1, RPL39, ACSL4, ARG2, PDLIM5, CAPZB, NT5DC2, TMED5, LOC100506321, NT5DC1, SERPINH1, MR1, IL10RB, THNSL1, SAT2, NDFIP1, TMEM223, SNRPD1, MX1, MTHFD2L,
TMEM17, DECR2, CRBN, OSBPL9, CNFN, LOC81691, TP53TG1, CBLN3, SHISA4, TMEM18, OSBPL1A, KIF15, NAT14, ANKIB1, MAGOHB, SEPTIN4, RNF111, RPPH1, NAA16, MFF, FAM86C2P, LINC00174, NFKB1, MED7, ADGRE5,
SELENOS, TMLHE, METTL6, RBFOX2, VSIG10L, PRKRIP1, CBY1, LINC01003, UBE2A, RFC3, STXBP5, PLSCR1, NOMO3, RFXANK, PPP1R8, C18ORF21, LSM2, FAAP24, CENPC, ENOX2, FADS1, GSTK1, TEX19, APTR, CHN1,
RN7SK, RAB30-DT, LRRC17, MRPL1, ABCG2, HEMK1, ZCWPW1, MYD88, RBMX2, RPL36AL, CDK14, BCYRN1, GBE1, KHDC1, SLC9A5, NDUFB9, SCG5, SIPA1L1, PLOD1, POLR1E, NAPEPLD, TAS2R20, ZSWIM1, BATF2, TMC3,
CNOT8, SPARC, PITPNB, CISD1, LOC100506469, CUL1, PPIB, PTCD1, GTF2H5, FLJ37035, DCTN3, PEX2, SIDT2, HSCB, TSPAN18, HIBADH, PLAAT4, NDUFA2, FOXJ2, NFIX, DPCD, MRPL52, RIGI, NUMB, GGPS1,
ATP6AP2, GOLT1B, SMC1B, MRPS31, TRIM14, IFITM1, LOC286437, PNPLA8, HCCS, M6PR, ATP5MC3, ODF2L, IAH1, UQCC4, RNU2-2, MCM9, LCTL, ZNF670-ZNF695, WDR70, RPS21, POLR2G, ZNF277, APOL6, RNU2-1, JKAMP,
ACP5, LOC100130987, RASA4B, FAM76A, PEX3, NR2C2AP, USO1, RPL17, NEDD8-MDP1, GTPBP10, TPM2, SPC25, UBA7, PIR-FIGF, LYRM2, CWC22, SEC24D, BEST1, TAF6, MRPL13, TRIM69, TBC1D10A, ZCCHC17, DNAL1, PIR,
EMC1, RPL32, C22orf15, ELP2, C12orf57, ARMCX6, KCNN1, LOC100630923, H2AC20, ESCO1, ERGIC3, CCDC28B, KDM4A, MIR4754, DNASE1L1, RPS29, ZNF34, SMIM20, HNRNPF, SLC22A4, CASD1, EMG1, IGFBP3, EXOC4, PRP4K,
P3H1, ZMYM6, AKAP17A, PSMD8, MED27, COG3, MORN4, ATP1B3, MRPL49, TTC23, MAP3K20, LOC100505932, C10orf143, POLR2J, SMAD2, MLH3, TMEM200B, FBXO30, AIP, MORF4L2-AS1, IFT27, SLC27A1, SDHAF4, RASA4, ALKBH4,
RBBP8, TVP23A, LCP1, PAXIP1, PDCD6, FAM185A, TIGD2, COLGALT1, PLIN4, PFN2, IFT52, DAD1, DOCK11, TMOD1, NOM1, TOMM34, DZIP1L, PARP16, CREM, EMP3, DDX47, DNAJC2, LDAF1, STX12, HIGD1A,
ELMOD3, PKIG, GSTO2, COL12A1, CLIC4, AK2, COX7B, CLHC1, FAM13A, POP4, BTN3A3, CHEK2, SELENOK, BORCS8, WBP11P1, CCNG1, CEP41, PARN, PIGC, DBF4, YIF1A, DDOST, BPNT1, LPIN3, GFM1,
EIF1B, TXNDC5, BLOC1S5-TXNDC5, ARHGEF25, PHC1, ZCCHC24, GINS3, ATP5PD, SNX6, PUM3, GLB1, MRPL35, TTC27, MED31, GSTO1, LOC730098, TPST2, RPL29, GRINA, FAM3A, ASIP, RPL8, RHOQ, RPL23AP82, TAS2R14,
RPL11, RPLP1, MAT2B, COL5A3, CLMP, DPYD, PLEKHG4B, TENT5A, DNTTIP2, LARS2, SKP1, LOC100129033, KATNA1, HMG20A, INTS12, YAE1, RPS18, TLE2, AKAP8, RPL5, COPS9, ABRAXAS1, PEX11A, LOC401052, AKAP7,
PLXDC1, EXOSC7, NUP54, PGM5P2, ERMARD, INTU, MED30, HERC5, ARPC1A, SOD2, ARMC9, GALNT11, ATP6V0E1, CLDND1, SLC35D4, TEN1, PRORP, NEDD8, SEC13, RNF14, PTGR1, FUT8-AS1, MRPL11, SWT1, CHCHD3,
GNAI2, SELENOO, NQO2, TALDO1, MCTS1, PRH1, LOC124685, TMEM50A, ACO1, HMMR, GXYLT2, RAP1GDS1, JRK, KRCC1, PSMG4, AP5M1, FLJ44635, CACNA1C, MED18, HLA-F-AS1, SNED1, SKA1, HNRNPA3P1, TBCE, AHSA1,
PRXL2C, FASTKD3, COL6A2, TNPO1, ETFA, TMED10, PSMB9, SERPINE2, HRH1, NFIL3, NCAPG2, ST7-AS2, PET100, VWA5A, ZFAS1, MYL6, TMEM147, ALDH3B1, KCMF1, PIK3R2, KIAA0586, CRSP8P, EXT1, PDCD7, SSB,
MT-ATP8, NRP1, HERC6, ERG28, ZNF212, LSM3, CCDC71, ERCC4, COPS6, LMBRD1, ACOT1, TGFBR2, YIPF5, NPR3, CA5B, AFG1L, MRPS5, PKD2, TYW2, CYB561D2, SYCE2, OLFM2, TPBG, SPCS1, FAM86FP,
UQCC2, PARD3, LIPA, EIF3H, MRPL16, ERP44, S100A3, CDC37L1, ARL6IP1, SDHB, ZUP1, KIFAP3, SSBP1, DHRS12, PNPLA3, STAG1, APEX1, MT-ATP6, WDR75, MAN1B1-DT, LOC100129104, MRPS14, MRPL36, SHLD1, HSD17B14,
GLRX2, SCMH1, BABAM2, BOD1, ARMC2, MKLN1, CAMK2D, XYLB, NARS1, ASPHD1, ATP5IF1, THOC6, GPATCH2L, CDC5L, CNOT4, TMEM183BP, NIPSNAP3B, VKORC1, TAF1A-AS1, TMEM43, SENP8, HIF1A, UBE2Q2, CLK4, TEX14,
NPRL2, EIF2B3, TTC1, TRAPPC8, WASHC5, ETFB, LOC100506136, TMEM179B, HACD3, UQCRC1, TTC39C, DIPK1A, GFPT2, CNN3, THUMPD3, PTK2, MATN2, DERA, NKAP, STAT1, KLHDC8B, IFIH1, HMOX1, C19orf12, SNORD49B,
UROS, FHOD3, PIK3R3, PSMA6, SNORA31, TMEM243, DTWD1, SESTD1, HLA-C, AHR, ANAPC11, SH3GLB1, DCUN1D3, HLA-B, LOC100132352, SSR4, STPG1, GDE1, SLC35H1, MAP4K4, MYL9, PPIH, PTP4A3

Low expression (501):
SLC35F5, HACE1, ALKBH8, PREP, DIAPH3, ZNG1B, LOC100288637, ZKSCAN4, TIMM10B, CAND1, ACTR3, ARHGAP11B, PEX12, ARFIP2, COMMD9, ACAP2, PCGF3, PAK2, APOOL, PUM2, RABL2A, TDRD3, CTBP1, DNHD1, RUBCN,
MDM2, LOC100129931, SENP5, DYRK1A, TBC1D14, MANEA, CTDSP2, HSD17B4, ZXDC, RAB3IP, POLR1B, GAK, CNOT2, LSG1, CTBP1-AS, FBXO45, RAB21, PLAGL2, SLC27A3, TADA2B, PARD6A, MIR658, TRIM68, MAEA, CRIPAK,
GOLPH3L, ARMCX5, RANBP2, NCBP2AS2, SLC75A1, CD101, CAPS2, VPS13A, TMEM44-AS1, RUVBL2, BDH1, MED12, TLNRD1, HNRNPA0, ZNF142, ZNF721, LCOR, SLC67A2, RABGGTB, CYCS, NCBP2, PHLPP1, PGGT1B, DYRK2, RPS6KB1,
RRP1B, SMCO4, UVSSA, EGLN2, NELFA, ANKRD13C, BRCA1, SLC20A1, CENPO, PPP1R2, ADCY5, CFAP44, FYTTD1, CKMT2, FTSJ3, CNDP2, SNORA71C, MIR600HG, TNK2, SYNCRIP, RNF168, NOP14-AS1, ZNF296, TRIM33, MIR1279,
ARHGEF19, TRIM3, FBXW5, ZNF787, GPRASP1, TRMT44, SMG5, ZNF148, KPNA1, FIZ1, RNF144B, SLC35E3, LOC643072, COG8, PIGG, MRPS9, CELSR2, GPRASP3, MIR922, LBX2, BTBD9, TMEM129, SGK3, TGFBRAP1, CPSF6,
C19orf25, CFAP251, ZBTB45, PLPPR3, C9orf43, FCSK, FAM222B, CCDC112, LOC401068, OSBPL8, ZNF451, RNF126, LETM1, TAS2R5, UBXN7, RTCA, GAN, RRP1, ZNF664-FAM101A, ZNF664, PTBP1, KCNMB4, ATXN7L3B, PRODH, FRS2, FAM53A,
TMEM168, RAB4B-EGLN2, GSTM1, POMGNT2, KLF16, HTT, AMDHD1, ITSN2, TRAPPC10, VPS13A-AS1, CTDP1, GCN1, MARCHF9, RDH14, HEATR5B, CTXN1, RTL10, UMPS, HAUS3, GEN1, H1-10, PPM1B, TMEM41A, LONRF3, NDOR1,
EAF2, ARAP2, UBXN2B, ATP2A2, HMGA1P8, GXYLT1, ARID3B, UBE2M, POU2F1, KCNQ1OT1, C2CD2L, VPS26C, TTL, SLC15A2, TIGD4, PDXK, NSD2, SGPP2, NME3, CTBP1-DT, ZNF595, CALM1, TNK2-AS1, PLEKHA7, DOT1L,
TRMT6, PTPRB, PCYT1A, SNRNP70, MXRA8, GYS1, PDCD10, PWP2, CCT2, ATG13, NUDT16, DENND4B, SNORA5B, RNF4, MZT2A, STAU2, APOBEC2, SORT1, MIR3615, STRIP1, ADD1, MIR4292, DHRS13, FEM1A, TCHP,
GLCCI1, SARS2, IVD, PUSL1, LRRC1, SLC51A, ODF2, MIR943, TRIM28, SLX9, STX18, SNORD42A, SEC11C, CENPQ, USP42, MIR4745, TMEM170B, SEC16A, JMY, AKAP19, PARD6G-AS1, FBXO4, ENKD1, ZDHHC17, PIWIL4,
SLC27A4, MTA2, LOC100131373, POLE, NPL, STXBP5L, DVL1, ATP13A3, PDF, HIPK1, NUP107, ZNF292, AMIGO1, CNPPD1, TBC1D15, TACC3, PRIM2, MYOM1, VWA5B2, ZDHHC21, INO80D, LRPAP1, ATXN7L3, NOC4L, SLBP,
PPP6R1, PRRC2A, TIMELESS, LRCH3, GALM, DOHH, ENDOG, GMCL1, VPS11, UFL1, PTPN13, ADCY3, AMN, GSTM2, BLTP2, MCM3, ZFYVE21, BCAT2, PNPLA2, SNX4, ZNF687, INTS1, NR2F6, ZFHX2, BRI3BP,
NEB, AKT2, LOC148709, GLIPR1L1, REXO1, MCIDAS, HNF1A, CD2AP, LINC01816, DDB2, DNAJC14, SGK2, SMPD4, MAGI3, COQ4, MIR4737, ARVCF, PSMC4, ATP11B, USP31, ACP2, CHD7, HSPBP1, MAFK, RGL3,
ODC1, TRIM39-RPP21, EIF4G1, ACTL10, MAP3K10, ARHGEF1, AMMECR1L, ANAPC1, C6orf136, INTS15, KLHL31, DDX51, MAN2A2, MEX3D, NCOA1, ZNF620, LIPT2, RMND5B, FAM193A, PDZK1, RELCH, HSPA4L, USP6NL, C19orf48P, TNIP2,
RIMKLA, ZBTB11-AS1, CAD, SLC38A5, GRK4, TMEM175, DLG1, MTX1, FTSJ1, NOP14, PPM1H, PAIP1, DYNLL2, DOK3, SPHK2, WDR53, MTMR9, DDX1, PRR12, HSBP1L1, SMIM13, BAZ2B, NT5C1B-RDH14, TXNL4A, ZNF41,
RAD23B, MED29, MIDN, GLE1, DAZAP1, MIR573, RASGRF2, SYDE2, MMUT, MED13, GAB2, BCAS2, OSBPL11, RAVER1, ZNF646, GCC2, ARPC5L, FBXL14, ANO8, MESP1, DHX15, ZNF706, KMT2D, LRRC37A3, COBLL1,
C1orf159, IKZF2, RRM2, UBE2S, WDR18, MTAP, PHRF1, ZNF587B, CDK9, LCORL, BOD1L1, HNRNPH1, DGKQ, SF3B4, LOC389247, PNKP, KIF21A, FBXW2, SCRN1, ZNF587, ZNF154, PSMC5, ELMO3, LOC390806, ZNF652,
PLA2G6, TPM3, CD302, WDR77, CLCC1, TRA2A, DNM2, MFSD6, E2F6, C8orf44-SGK3, MAN1A2, CC2D1B, SLC66A2, SEMA6A, SPAG1, HRAS, OTUD6B, PRDM12, PRDM4, ZBTB39, FBRSL1, RBM14, UNC13B, EPB41L5, TMEM120B,
LRRC40, ICA1, ZSWIM5, TBC1D30, FBXO9, RAB35, ZNF236, XXYLT1, NCLN, CCDC106, PTGES2, DUSP12, GCFC2, HACD2, GUSBP4, ZBTB35, BUB1, TSPAN14, QTRT2, LDLRAD3, ENTPD6, SF3B6, AGPAT3, GPSM2, MAD1L1,
MYO5C, PRRC2B, KNTC1, AIFM3, TTLL7, SERPINB1, ESPL1, SPAG5-AS1, NIPA1, SNORD46, FAM174A, GTPBP3, C8G, ICMT, FBXW7, IRAK1BP1, EEIG2, DGCR8, MCM2, CPT1C, SNORD88C, LRRC8B, GPLD1, FZD5, NHSL1-AS1
